GO term: meiotic septin complex
Species: Nakaseomyces glabratus CBS 138
Database: Gene Ontology annotations
Description: A heterooligomeric septin complex that acts during meiotic cell division.
Identifier: GO:0032152
Parent terms: is a septin complex
Aspect: cellular component
Evidence codes: IEA electronic annotation

Genes annotated directly (1):
- CAGL0G06754g: part of, IEA
